Organism: Rattus norvegicus
Source: Rat Genome Database disease ontology annotations
Evidence codes: ISO sequence orthology

Genes annotated directly (7):
- Ager (advanced glycosylation end product-specific receptor): ISO PMID:22415896
- Agxt2 (alanine-glyoxylate aminotransferase 2): ISO PMID:37120436
- Ankk1 (ankyrin repeat and kinase domain containing 1): susceptibility, ISO PMID:25237117
- Nefl (neurofilament light chain): ISO PMID:29391125
- Rbck1 (RANBP2-type and C3HC4-type zinc finger containing 1): ISO from ClinVar PMID:25741868
- Slc6a3 (solute carrier family 6 member 3): susceptibility, ISO PMID:25237117
- Usp9x (ubiquitin specific peptidase 9, X-linked): ISO from ClinVar PMID:25741868

Disease: mild cognitive impairment
A cognitive disorder that is characterized by objective impairment in cognition with minimal impairment of their capacity to undertake the instrumental activities of daily living.
Identifier: DOID:0080832
Synonyms: mild cognitive impairments; mild neurocognitive disorder; mild neurocognitive disorders
Parent terms: is a Cognitive Dysfunction
